Relations of Homo sapiens SYMPK in curated interaction databases, through Pathway Commons

SYMPK interacts with AIP (BioGRID) [PMID 29395067]; AR (BioGRID) [PMID 35785414]; ASH2L (DIP) [PMID 19136632]; ASXL2 (BioGRID) [PMID 23994619]; ATF1 (BioGRID) [PMID 35271311]; BAP1 (BioGRID) [PMID 35446349]; BRD4 (BioGRID) [PMID 32416067]; BSG (IntAct/BioGRID) [PMID 26186194, 28514442, 33961781]; C9orf78 (BioGRID) [PMID 35241646]; CACYBP (BioGRID) [PMID 29395067]; CASP6 (IntAct) [PMID 32814053]; CASP8AP2 (BioGRID) [PMID 29395067]; CCK (IntAct) [PMID 32814053]; CCND1 (BioGRID) [PMID 21654808]; CDC5L (IntAct/BioGRID) [PMID 20467437]; CDC73 (IntAct/DIP) [PMID 19136632]; CEP170P1 (IntAct/BioGRID) [PMID 26496610]; CEP43 (BioGRID) [PMID 33961781]; CFTR (IntAct) [PMID 36012204]; CHD3 (BioGRID) [PMID 35831314]; CIP2A (BioGRID) [PMID 29395067]; CIT (BioGRID) [PMID 31586073]; CLK1 (IntAct/BioGRID) [PMID 26496610]; CPEB1 (IntAct/BioGRID) [PMID 22727665, 28514442, 33961781, 35140242]; CPSF1 (IntAct/DIP/BioGRID/HPRD) [PMID 10669729, 19136632, 24981860, 26344197, 26496610, 29395067 and 2 more].
SYMPK interacts with CPSF2 (IntAct/DIP/BioGRID/HPRD) [PMID 10669729, 18288197, 18688255, 19136632, 24981860, 26344197 and 5 more]; CPSF3 (IntAct/DIP/BioGRID/HPRD) [PMID 10669729, 18288197, 18688255, 19136632, 24981860, 26344197 and 3 more]; CPSF4 (IntAct/DIP/BioGRID) [PMID 19136632, 24981860, 26344197, 26496610, 28514442, 33961781 and 1 more]; CPSF6 (BioGRID) [PMID 29395067, 35271311]; CSTF1 (BioGRID/HPRD) [PMID 10669729, 35831314]; CSTF2 (IntAct/DIP/BioGRID/HPRD) [PMID 10669729, 18288197, 19136632, 24981860, 26496610, 29395067 and 1 more]; CSTF2T (IntAct/BioGRID) [PMID 28514442, 29395067, 33961781]; CSTF3 (IntAct/DIP/BioGRID/HPRD) [PMID 10669729, 19136632, 26496610, 29395067, 35831314]; CTR9 (DIP) [PMID 19136632]; CXCR4 (BioGRID) [PMID 33961781]; CYB5B (BioGRID) [PMID 33961781]; CYCS (IntAct) [PMID 32814053]; DBNL (BioGRID) [PMID 35831314]; DCTN3 (BioGRID) [PMID 33961781]; DHX8 (BioGRID) [PMID 34079125]; DNAAF2 (BioGRID) [PMID 24981860]; DNAI2 (BioGRID) [PMID 33961781]; DNAJB6 (BioGRID) [PMID 33961781]; DOT1L (BioGRID) [PMID 35850772]; EEF1AKMT3 (BioGRID) [PMID 33961781]; EFNA4 (BioGRID) [PMID 33961781]; EFTUD2 (BioGRID) [PMID 35831314]; ELMO3 (IntAct/BioGRID) [PMID 26496610]; ESR2 (BioGRID) [PMID 29509190]; FIP1L1 (IntAct/DIP/BioGRID) [PMID 19136632, 24981860, 26496610, 35177536].
SYMPK interacts with FKBP4 (BioGRID) [PMID 29395067]; FKBP5 (BioGRID) [PMID 29395067]; FN1 (IntAct/BioGRID) [PMID 26496610]; FOXB1 (IntAct/BioGRID) [PMID 25609649]; FOXE1 (IntAct/BioGRID) [PMID 25609649]; FOXG1 (IntAct/BioGRID) [PMID 25609649]; FOXH1 (IntAct/BioGRID) [PMID 25609649]; FOXI2 (IntAct/BioGRID) [PMID 25609649]; FOXL1 (IntAct/BioGRID) [PMID 25609649]; FOXQ1 (IntAct/BioGRID) [PMID 25609649]; FUS (BioGRID) [PMID 35271311]; GLMN (BioGRID) [PMID 29395067]; GPR182 (BioGRID) [PMID 33961781]; GSTK1 (IntAct) [PMID 17353931]; GSTM3 (BioGRID) [PMID 33961781]; GYPA (BioGRID) [PMID 33961781]; H2AP (BioGRID) [PMID 33961781]; H4C1 (BioGRID) [PMID 30804502]; H4C11 (BioGRID) [PMID 30804502]; H4C12 (BioGRID) [PMID 30804502]; H4C13 (BioGRID) [PMID 30804502]; H4C14 (BioGRID) [PMID 30804502]; H4C15 (BioGRID) [PMID 30804502]; H4C16 (BioGRID) [PMID 30804502]; H4C2 (BioGRID) [PMID 30804502].
SYMPK interacts with H4C3 (BioGRID) [PMID 30804502]; H4C4 (BioGRID) [PMID 30804502]; H4C5 (BioGRID) [PMID 30804502]; H4C6 (BioGRID) [PMID 30804502]; H4C8 (BioGRID) [PMID 30804502]; H4C9 (BioGRID) [PMID 30804502]; HDAC1 (BioGRID) [PMID 35831314]; HDAC2 (BioGRID) [PMID 35831314]; HNF4A (BIND) [PMID 14988562]; HSF1 (BioGRID/HPRD) [PMID 14707147]; HSPA8 (BioGRID) [PMID 32687490]; HTT (IntAct/HPRD) [PMID 9700202, 32814053]; IFT20 (BioGRID) [PMID 33961781]; IGHM (BioGRID) [PMID 33961781]; IL13RA2 (IntAct/BioGRID) [PMID 28514442, 33961781]; JUN (IntAct) [PMID 25609649]; KAT6A (BioGRID) [PMID 23994619]; KDM1A (BioGRID) [PMID 35831314]; KHSRP (BioGRID) [PMID 26344197]; KLC3 (IntAct/BioGRID) [PMID 26496610]; KLHDC3 (IntAct/BioGRID) [PMID 26186194, 28514442, 33961781]; KMT2A (BioGRID) [PMID 23994619]; KMT2C (DIP) [PMID 19136632]; LAMP2 (IntAct) [PMID 32814053]; LEO1 (DIP) [PMID 19136632].
SYMPK interacts with LMBR1L (BioGRID) [PMID 31073040]; LYPD3 (IntAct/BioGRID) [PMID 26186194, 28514442, 33961781]; MAGEA6 (IntAct) [PMID 17353931]; MAPK3 (IntAct/BioGRID) [PMID 26496610]; MAX (BIND) [PMID 12808131]; MBD3 (BioGRID) [PMID 35831314]; MCC (IntAct) [PMID 17353931]; MEN1 (BioGRID) [PMID 35850772]; MIR1-2 (BioGRID) [PMID 28431233]; MIR107 (BioGRID) [PMID 28431233]; MIR128-2 (BioGRID) [PMID 28431233]; MIR138-2 (BioGRID) [PMID 28431233]; MIR155 (BioGRID) [PMID 28431233]; MIR15B (BioGRID) [PMID 28431233]; MIR16-2 (BioGRID) [PMID 28431233]; MIR17 (BioGRID) [PMID 28431233]; MIR18A (BioGRID) [PMID 28431233]; MIR199A1 (BioGRID) [PMID 28431233]; MIR19A (BioGRID) [PMID 28431233]; MIR19B1 (BioGRID) [PMID 28431233]; MIR19B2 (BioGRID) [PMID 28431233]; MIR200C (BioGRID) [PMID 28431233]; MIR20B (BioGRID) [PMID 28431233]; MIR21 (BioGRID) [PMID 28431233]; MIR214 (BioGRID) [PMID 28431233].
SYMPK interacts with MIR25 (BioGRID) [PMID 28431233]; MIR29A (BioGRID) [PMID 28431233]; MIR34A (BioGRID) [PMID 28431233]; MIR363 (BioGRID) [PMID 28431233]; MIR7-2 (BioGRID) [PMID 28431233]; MIR9-1 (BioGRID) [PMID 28431233]; MIR9-3 (BioGRID) [PMID 28431233]; MIR92A1 (BioGRID) [PMID 28431233]; MIR92A2 (BioGRID) [PMID 28431233]; MIR93 (BioGRID) [PMID 28431233]; MIRLET7A1 (BioGRID) [PMID 28431233]; MIRLET7A2 (BioGRID) [PMID 28431233]; MIRLET7A3 (BioGRID) [PMID 28431233]; MIRLET7B (BioGRID) [PMID 28431233]; MIRLET7D (BioGRID) [PMID 28431233]; MIRLET7E (BioGRID) [PMID 28431233]; MIRLET7G (BioGRID) [PMID 28431233]; MIRLET7I (BioGRID) [PMID 28431233]; MKNK2 (IntAct/BioGRID) [PMID 26496610]; MRPL42 (BioGRID) [PMID 33961781]; MTA2 (BioGRID) [PMID 35831314]; MYBL2 (BioGRID) [PMID 29395067]; MYC (BIND/BioGRID) [PMID 12808131, 36424410]; NFKBIB (BioGRID) [PMID 33961781]; NOP53 (BioGRID) [PMID 24981860].
SYMPK interacts with NPAT (BioGRID) [PMID 29395067]; NPTN (BioGRID) [PMID 33961781]; NTRK1 (BioGRID) [PMID 25921289]; NUDC (BioGRID) [PMID 29395067]; NUDCD2 (BioGRID) [PMID 29395067]; NUDCD3 (BioGRID) [PMID 29395067]; OCIAD1 (BioGRID) [PMID 33961781]; P4HA1 (BioGRID) [PMID 33961781]; P4HA2 (BioGRID) [PMID 33961781]; P4HB (IntAct/BioGRID) [PMID 26496610]; PAF1 (DIP) [PMID 19136632]; PAPOLA (IntAct/DIP) [PMID 18288197]; PCBP2 (IntAct) [PMID 21623344]; PCF11 (BioGRID) [PMID 29395067]; PDHA1 (IntAct/BioGRID) [PMID 29128334]; PIP5K1A (DIP) [PMID 18288197]; PLBD1 (BioGRID) [PMID 33961781]; PLEKHA4 (BioGRID) [PMID 31091453]; PLEKHG7 (BioGRID) [PMID 33961781]; PML (BioGRID) [PMID 34795231]; PPARD (BioGRID) [PMID 33961781]; PRNP (BioGRID) [PMID 36543142]; PRPF40A (IntAct) [PMID 32814053]; PSG11 (BioGRID) [PMID 33961781]; PSMD1 (BioGRID) [PMID 29395067].
SYMPK interacts with RABGAP1L (BioGRID) [PMID 35320721]; RAD18 (BioGRID) [PMID 31076518]; RAN (IntAct/BioGRID) [PMID 32814053, 35831314]; RBBP4 (BioGRID) [PMID 35831314]; RBBP5 (DIP/BioGRID) [PMID 19136632, 35831314]; RBBP7 (BioGRID) [PMID 35831314]; RBM14 (BioGRID) [PMID 35271311]; RFXANK (BioGRID) [PMID 33961781]; RIN3 (IntAct/BioGRID) [PMID 25814554]; RNF123 (BioGRID) [PMID 29676528]; RNF4 (BioGRID) [PMID 29180619]; RP2 (IntAct/BioGRID) [PMID 26186194, 28514442, 33961781]; RPA1 (BioGRID) [PMID 24332808]; RPA2 (BioGRID) [PMID 24332808]; RPA3 (BioGRID) [PMID 24332808]; RPL35A (BioGRID) [PMID 33961781]; RPRD1B (BioGRID) [PMID 29395067]; S100A2 (BioGRID) [PMID 33961781]; S100A6 (BioGRID) [PMID 33961781]; SALL2 (BioGRID) [PMID 29395067]; SAMD9 (BioGRID) [PMID 29395067]; SAP30 (BioGRID) [PMID 35831314]; SCAF1 (BioGRID) [PMID 29395067]; SEMA4C (BioGRID) [PMID 33961781]; SERBP1 (BioGRID) [PMID 33961781].
SYMPK interacts with SIGLECL1 (IntAct/BioGRID) [PMID 28514442, 33961781]; SIN3A (BioGRID) [PMID 35831314]; SIRT6 (BioGRID) [PMID 33961781]; SIRT7 (BioGRID) [PMID 22586326]; SMARCA2 (BioGRID) [PMID 35831314]; SMARCA5 (BioGRID) [PMID 35831314]; SMARCAD1 (BioGRID) [PMID 21549307]; SMARCB1 (BioGRID) [PMID 35831314]; SMARCC1 (BioGRID) [PMID 35831314]; SMARCC2 (BioGRID) [PMID 35831314]; SNCA (IntAct) [PMID 32814053]; SNRNP70 (BioGRID) [PMID 29802200]; SNRPA (BioGRID) [PMID 35271311]; SNRPB (BioGRID) [PMID 35271311]; SNW1 (IntAct/BioGRID) [PMID 20467437]; SOD1 (IntAct) [PMID 32814053]; SSRP1 (BioGRID) [PMID 35271311]; SSU72 (IntAct/DIP/BioGRID) [PMID 20861839, 27880917]; STIP1 (BioGRID) [PMID 29395067, 33239621]; SUGT1 (BioGRID) [PMID 29395067]; SUMO2 (BioGRID) [PMID 32786267]; TAF1 (BIND) [PMID 12808131]; TARDBP (IntAct) [PMID 32814053]; TASOR (BioGRID) [PMID 29395067]; TENT2 (BioGRID) [PMID 22727665].
SYMPK interacts with TERF2IP (BioGRID) [PMID 34079125]; TGOLN2 (BioGRID) [PMID 35696571]; TIPARP (BioGRID) [PMID 35439318]; TMEM171 (BioGRID) [PMID 26186194]; TNIP2 (BioGRID) [PMID 27609421]; TOP1 (BioGRID) [PMID 12549820, 35271311]; TOP3B (BioGRID) [PMID 35748872]; TRIM55 (IntAct/BioGRID) [PMID 31391242]; TRIM63 (BioGRID) [PMID 31391242]; TRIM67 (BioGRID) [PMID 36215168]; TUT1 (IntAct/DIP) [PMID 18288197]; UBE2I (BioGRID) [PMID 15561718]; UBE3D (BioGRID) [PMID 24981860]; UBR5 (BioGRID) [PMID 29395067]; UBXN6 (BioGRID) [PMID 33961781]; USP24 (BioGRID) [PMID 26344197]; VCP (BioGRID) [PMID 23443559]; VIRMA (BioGRID) [PMID 29507755]; VPS26A (IntAct/BioGRID) [PMID 26496610]; WDR33 (IntAct/BioGRID) [PMID 24981860, 26344197, 26496610, 29395067, 35177536]; WDR5 (BioGRID) [PMID 35831314]; WIF1 (BioGRID) [PMID 33961781]; WWOX (IntAct/BioGRID) [PMID 16055720, 24550385]; YBX3 (BioGRID) [PMID 17158914]; ZNF598 (BioGRID) [PMID 28685749].
SYMPK interacts with ZRANB1 (BioGRID) [PMID 35944360].
SYMPK is affected by zinc(2+) (IntAct) [PMID 14681455, 23071092, 29208711, 29358758, 32029631, 33122294 and 2 more].
SYMPK is in a complex with CHD3 (CORUM) [PMID 12453419]; CPSF1 (IntAct/CORUM) [PMID 10669729, 14681455, 29208711, 29358758, 33122294, 35177536]; CPSF2 (IntAct/CORUM) [PMID 10669729, 12453419, 14681455, 23071092, 29208711, 29358758 and 4 more]; CPSF3 (IntAct/CORUM) [PMID 10669729, 14681455, 23071092, 29208711, 29358758, 32029631 and 3 more]; CPSF4 (IntAct) [PMID 14681455, 29208711, 29358758, 33122294, 35177536]; CSTF1 (CORUM) [PMID 10669729]; CSTF2 (IntAct/CORUM) [PMID 10669729, 14681455, 23071092, 32029631, 34230059]; CSTF3 (CORUM) [PMID 10669729]; EFTUD2 (CORUM) [PMID 12453419]; FIP1L1 (IntAct) [PMID 14681455, 29208711, 29358758, 33122294, 35177536]; HDAC1 (CORUM) [PMID 12453419]; HDAC2 (CORUM) [PMID 12453419]; KDM1A (CORUM) [PMID 12453419]; KMT2A (CORUM) [PMID 12453419]; MBD3 (CORUM) [PMID 12453419]; MTA2 (CORUM) [PMID 12453419]; POLR2A (CORUM) [PMID 20861839]; RAN (CORUM) [PMID 12453419]; RBBP4 (CORUM) [PMID 12453419]; RBBP5 (CORUM) [PMID 12453419]; RBBP7 (CORUM) [PMID 12453419]; SAP18 (CORUM) [PMID 12453419]; SAP30 (CORUM) [PMID 12453419]; SIN3A (CORUM) [PMID 12453419]; SMARCA2 (CORUM) [PMID 12453419].
SYMPK is in a complex with SMARCA5 (CORUM) [PMID 12453419]; SMARCB1 (CORUM) [PMID 12453419]; SMARCC1 (CORUM) [PMID 12453419]; SMARCC2 (CORUM) [PMID 12453419]; SSU72 (CORUM) [PMID 20861839]; TAF1 (CORUM) [PMID 12453419]; TAF12 (CORUM) [PMID 12453419]; TAF6 (CORUM) [PMID 12453419]; TAF9 (CORUM) [PMID 12453419]; TBP (CORUM) [PMID 12453419]; WDR33 (IntAct) [PMID 14681455, 29208711, 29358758, 33122294, 35177536]; WDR5 (CORUM) [PMID 12453419].